# lipoprotein lipase activator activity

Organism: Rattus norvegicus
Source: Gene Ontology annotations
Aspect: molecular function
Evidence codes: ISO sequence orthology

Binds to and increases the activity of a lipoprotein lipase, an enzyme that catalyzes of the hydrolysis of a lipid within a lipoprotein.

Genes annotated directly: enables, ISO (4):
Apoa5, Apoc2, Apoh, Gpihbp1

Identifier: GO:0060230
Parent terms: is a lipase activator activity
